Organism: Escherichia coli K-12
Source: Gene Ontology annotations
Aspect: biological process
Evidence codes: IEA electronic annotation

Genes annotated directly: involved in, IEA (4):
- cpdB (2',3'-cyclic-nucleotide 2'-phosphodiesterase/3'-nucleotidase)
- deoB (phosphopentomutase)
- guaC (GMP reductase)
- yhfW (putative mutase YhfW)

Further genes annotated to more specific terms (122):
atpG, feaB, nnr, rpiB, purU, purT, mocA, pntB, tpiA, cysQ, tdk, upp, nadD, pncA, nrdA, purB, atpE, purA, hpt, ubiX, fbaA, yjjG, sthA, udp, talA,
purE, xapA, nadB, udk, mdh, alsE, purL, cmk, nadA, apt, pntA, pfkB, umpH, carA, add, gapA, ribF, nadR, pyrL, cyaA, pyrH, nadK, purR, prs, atpF,
yfbR, dcd, rpe, pfkA, pyrI, nrdD, mutT, adk, ytjC, tmk, ushA, sgcE, carB, atpB, mazG, pncB, pgi, umpG, glk, thyA, spoT, dut, talB, eno, atpH,
nadC, pyrC, pyrB, fliI, guaB, purM, pyrF, atpC, pyrG, gpp, pykF, zwf, rpiA, yghR, gpmM, nrdG, ndk, nrdB, purF, purH, phnN, gpmA, purN, mobA, guaA,
pgk, gpt, tktA, pykA, amn, tktB, relA, dgt, purK, atpD, pyrD, purD, yghT, gnd, atpA, purC, nudC, gsk, pyrE, nadE, pgl, gmk

GO term: nucleotide metabolic process
The chemical reactions and pathways involving a nucleotide, a nucleoside that is esterified with (ortho)phosphate or an oligophosphate at any hydroxyl group on the glycose moiety; may be mono-, di- or triphosphate; this definition includes cyclic nucleotides (nucleoside cyclic phosphates).
Identifier: GO:0009117
Synonyms: nucleotide metabolism
Parent terms: is a nucleoside phosphate metabolic process
Child terms with annotated genes: purine nucleotide metabolic process (86); pyrimidine nucleotide metabolic process (28); nucleotide biosynthetic process (82); nucleotide catabolic process (27); cyclic nucleotide metabolic process (1); ribonucleotide metabolic process (71); 2'-deoxyribonucleotide metabolic process (15); nicotinamide nucleotide metabolic process (43); flavin adenine dinucleotide metabolic process (1)
